Ammospermophilus harrisii: curated Gene Ontology annotations
Source: UniProt-GOA
Evidence codes: ISS sequence or structural similarity

mitochondrial inner membrane (cellular component, GO:0005743)
- MT-CYB (Cytochrome b): located in, ISS
